ZNF670 (zinc finger protein 670)
Homo sapiens, DoRothEA, low-confidence levels D and E

Confidence scale: A (highest, curated) to E (lowest, predicted from motifs or co-expression)

Confidence E, positive mode of regulation (58):
- CFAP97 (cilia and flagella associated protein 97)
- ZNF468 (zinc finger protein 468)
- DDX20 (DEAD-box helicase 20)
- NUP54 (nucleoporin 54)
- TP53BP2 (tumor protein p53 binding protein 2)
- ZNF669 (zinc finger protein 669)
- THAP12 (THAP domain containing 12)
- WDFY1 (WD repeat and FYVE domain containing 1)
- DEK (DEK proto-oncogene)
- ASNSD1 (asparagine synthetase domain containing 1)
- BUD31 (BUD31 spliceosome associated protein)
- SP3 (Sp3 transcription factor)
- RSL24D1 (ribosomal L24 domain containing 1)
- RIF1 (replication timing regulatory factor 1)
- CTDSPL2 (CTD small phosphatase like 2)
- ZNF146 (zinc finger protein 146)
- TFAM (transcription factor A, mitochondrial)
- WDR75 (WD repeat domain 75)
- UFM1 (ubiquitin fold modifier 1)
- ZCCHC10 (zinc finger CCHC-type containing 10)
- UBE2D1 (ubiquitin conjugating enzyme E2 D1)
- KIAA1586 (KIAA1586)
- PPP4R3B (protein phosphatase 4 regulatory subunit 3B)
- INTS10 (integrator complex subunit 10)
- SMNDC1 (survival motor neuron domain containing 1)
- ZNF845 (zinc finger protein 845)
- LRRC40 (leucine rich repeat containing 40)
- NEDD1 (NEDD1 gamma-tubulin ring complex targeting factor)
- HSPA14 (heat shock protein family A (Hsp70) member 14)
- SLU7 (spliceosome associated SLU7)
- SPRED1 (sprouty related EVH1 domain containing 1)
- RSPRY1 (ring finger and SPRY domain containing 1)
- RMP64 (ribonuclease MRP subunit p64)
- ZNF800 (zinc finger protein 800)
- CNIH1 (cornichon family member 1)
- ZNF614 (zinc finger protein 614)
- ARL13B (ARF like GTPase 13B)
- CBX3 (chromobox 3)
- HAUS2 (HAUS augmin like complex subunit 2)
- TBK1 (TANK binding kinase 1)
- TMX3 (thioredoxin related transmembrane protein 3)
- ZNF136 (zinc finger protein 136)
- INTS12 (integrator complex subunit 12)
- NUDCD1 (NudC domain containing 1)
- RNF138 (ring finger protein 138)
- BTBD1 (BTB domain containing 1)
- TAF2 (TATA-box binding protein associated factor 2)
- SCYL2 (SCY1 like pseudokinase 2)
- SLC30A7 (solute carrier family 30 member 7)
- ZNF200 (zinc finger protein 200)
- NRBF2 (nuclear receptor binding factor 2)
- HS2ST1 (heparan sulfate 2-O-sulfotransferase 1)
- DRAM1 (DNA damage regulated autophagy modulator 1)
- SLC25A32 (solute carrier family 25 member 32)
- NEDD9 (neural precursor cell expressed, developmentally down-regulated 9)
- GOLT1B (golgi transport 1B)
- PPP1CC (protein phosphatase 1 catalytic subunit gamma)
- YES1 (YES proto-oncogene 1, Src family tyrosine kinase)
